# phospholipase activator activity

Organism: Canis lupus familiaris
Source: Gene Ontology annotations
Aspect: molecular function
Evidence codes: IBA biological aspect of ancestor; IEA electronic annotation; ISS sequence or structural similarity

Binds to and increases the activity of a phospholipase, an enzyme that catalyzes of the hydrolysis of a glycerophospholipid.

Genes annotated directly (2):
- APOC2 (apolipoprotein C2): enables, IBA; IEA
- CCL3 (chemokine (C-C motif) ligand 3): enables, ISS

Genes annotated directly: enables, IEA (5):
- ARHGAP6 (Rho GTPase activating protein 6)
- BTK (Bruton tyrosine kinase)
- CCL8 (C-C motif chemokine ligand 8)
- LCK (LCK proto-oncogene, Src family tyrosine kinase)
- PDPK1 (3-phosphoinositide dependent protein kinase 1)

Further genes annotated to more specific terms (5):
- PDGFRA (platelet derived growth factor receptor alpha)
- HRAS (HRas proto-oncogene, GTPase)
- ARL1 (ADP ribosylation factor like GTPase 1)
- PLAA (phospholipase A2 activating protein)
- PDGFRB (platelet derived growth factor receptor beta)

Identifier: GO:0016004
Parent terms: is a lipase activator activity
Child terms with annotated genes: phospholipase A2 activator activity (1); phospholipase C activator activity (3); phospholipase D activator activity (1)
